GO term: recycling endosome
Species: Drosophila melanogaster
Database: Gene Ontology annotations
Description: An organelle consisting of a network of tubules that functions in targeting molecules, such as receptors transporters and lipids, to the plasma membrane.
Identifier: GO:0055037
Synonyms: endosomal recycling compartment
Parent terms: is a endosome
Child terms with annotated genes: recycling endosome membrane (7); EARP complex (2)
Aspect: cellular component
Evidence codes: HDA high-throughput direct assay; IBA biological aspect of ancestor; IDA direct assay; IEA electronic annotation; IPI physical interaction; ISS sequence or structural similarity

Genes annotated directly (39):
- CG3309 (uncharacterized protein): is active in, IBA | located in, IEA
- wit (wishful thinking): located in, IDA PMID:25800055
- RabX4 (RabX4): located in, HDA PMID:22000105
- Rab4 (Rab4): is active in, IBA | located in, IDA PMID:25800055
- ClC-c (Chloride channel-c): located in, IDA PMID:26098226
- Rab9 (Rab9): located in, HDA PMID:22000105
- Nct (Nicastrin): located in, IDA PMID:20421416
- asrij (asrij): located in, IDA PMID:22110713
- IPIP (Inositol phosphatase interacting protein): is active in, IBA | located in, ISS
- Rab8 (Rab8): located in, HDA PMID:22000105; IDA PMID:25800055; IDA PMID:26839362
- nwk (nervous wreck): is active in, IBA | located in, IDA PMID:21464232; IEA
- Rab11 (Rab11): colocalizes with, IDA PMID:22391037 | is active in, IBA | located in, IDA PMID:22648168; IDA PMID:25079692; IDA PMID:25800055; IDA PMID:38367779
- Rab21 (Rab21): located in, HDA PMID:22000105
- aph-1 (anterior pharynx defective 1): located in, IDA PMID:20421416
- Psn (Presenilin): located in, IDA PMID:20421416
- Fas3 (Fasciclin 3): located in, IDA PMID:25617722
- Rab10 (Rab10): is active in, IBA | located in, HDA PMID:22000105
- CG11178 (uncharacterized protein): located in, ISS
- pen-2 (presenilin enhancer): located in, IDA PMID:20421416
- shg (shotgun): located in, IDA PMID:25617722
- Sec5 (Secretory 5): located in, IDA PMID:16224820
- Evi5 (Ecotropic viral integration site 5): colocalizes with, IDA PMID:22778279
- Whamy (WHAMM and JMY related): located in, IDA PMID:26675239
- Crag (Calmodulin-binding protein related to a Rab3 GDP/GTP exchange protein): located in, IDA PMID:18331716; IEA
- Rab19 (Rab19): located in, HDA PMID:22000105
- Rab32 (Rab32): located in, HDA PMID:22000105
- Rab23 (Rab23): located in, HDA PMID:22000105
- Tsf2 (Transferrin 2): is active in, IBA | located in, IPI with Rab11 PMID:20935638
- Sbf (SET domain binding factor): located in, IDA PMID:22648168
- Arf6 (ADP ribosylation factor 6): located in, IDA PMID:18039970
- Sec15 (Secretory 15): located in, IDA PMID:16224820
- scaf (scarface): colocalizes with, IDA PMID:20379222
- RabX1 (RabX1): located in, HDA PMID:22000105
- Vps52 (Vacuolar protein sorting 52): located in, ISS
- AP-1gamma (Adaptor Protein complex 1, gamma subunit): located in, IDA PMID:21194948
- Rab26 (Rab26): located in, HDA PMID:22000105
- RhoGAP68F (Rho GTPase activating protein at 68F): located in, IDA PMID:25617722
- Ocrl (Oculocerebrorenal syndrome of Lowe): located in, IDA PMID:21658948
- TBC1D23 (TBC1 domain family member 23): located in, IDA PMID:31242864

Genes annotated directly: located in, IEA (5):
- Lamp1 (Lamp1)
- unc-13-4A (unc-13-4A)
- Rip11 (Rab11 interacting protein)
- Rab14 (Rab14)
- CG2611 (uncharacterized protein)

Genes annotated directly: is active in, IBA (4):
- Nhe3 (Na[+]/H[+] hydrogen exchanger 3)
- Tsf1 (Transferrin 1)
- Tsf3 (Transferrin 3)
- wash (washout)

Further genes annotated to more specific terms (7):
Lztr1, nuf, Past1, Rap2l, Scamp, Vps50, Vps51
